DeSanto-Shinawi syndrome
Homo sapiens, GenCC gene-disease validity submissions

Identifier: MONDO:0018760

Genes (1):
- WAC (WW domain containing adaptor with coiled-coil): definitive (autosomal dominant, ClinGen) PMID:25356899 PMID:26264232
